Organism: Homo sapiens
Source: DisGeNET, all sources
Class: Disease or Syndrome

Score 0.3 or more (38):
- MMP1 (matrix metallopeptidase 1)
- HMOX1 (heme oxygenase 1)
- SFTPD (surfactant protein D)
- HDAC2 (histone deacetylase 2)
- MMP9 (matrix metallopeptidase 9)
- TGFB1 (transforming growth factor beta 1)
- SERPINA1 (serpin family A member 1)
- FAM13A (family with sequence similarity 13 member A)
- DSP (desmoplakin)
- ELN (elastin)
- EPHX1 (epoxide hydrolase 1)
- IL6 (interleukin 6)
- CXCL8 (C-X-C motif chemokine ligand 8)
- TNF (tumor necrosis factor)
- MTCL1 (microtubule crosslinking factor 1)
- EEFSEC (eukaryotic elongation factor, selenocysteine-tRNA specific)
- NOS3 (nitric oxide synthase 3)
- CYP1A1 (cytochrome P450 family 1 subfamily A member 1)
- SOD3 (superoxide dismutase 3)
- FOXO3 (forkhead box O3)
- NOS2 (nitric oxide synthase 2)
- CXCL1 (C-X-C motif chemokine ligand 1)
- CYP1A2 (cytochrome P450 family 1 subfamily A member 2)
- HTR2A (5-hydroxytryptamine receptor 2A)
- TRPV4 (transient receptor potential cation channel subfamily V member 4)
- TP53 (tumor protein p53)
- RAPGEF3 (Rap guanine nucleotide exchange factor 3)
- KLF5 (KLF transcription factor 5)
- CD8A (CD8 subunit alpha)
- CXCL2 (C-X-C motif chemokine ligand 2)
- MMP14 (matrix metallopeptidase 14)
- TNNT2 (troponin T2, cardiac type)
- IL17A (interleukin 17A)
- MUC5AC (mucin 5AC, oligomeric mucus/gel-forming)
- NFE2L2 (NFE2 like bZIP transcription factor 2)
- TIMP1 (TIMP metallopeptidase inhibitor 1)
- VEGFA (vascular endothelial growth factor A)
- MIR218-2 (microRNA 218-2)

Score 0.1 to 0.3 (292):
EGFR, CASP3, SERPINE1, MUC1, PLAU, SLPI, CCN2, MPO, STAT4, BNIP3, DDIT3, SMAD4, AGER, FAS, FASLG, CASP8, CFTR, CHRNA3, CHRNA5, NQO1, ERBB3, IREB2, PLAUR, FAIM2, SMPD3,
CASP12, CHRNB4, CTLA4, MMP3, HSPA4, CHRM3, SCGB1A1, PRTN3, THSD4, PLB1, CYBA, HSPA1A, HTR4, NFKB1, TNS1, RNF150, CDH13, CYBB, DLG2, DNAH5, DOCK1, HLA-DPA1, HLA-DPB1, HSPA1B, HSPA1L,
INPP5D, KCNK1, WIPF1, GAB2, PDZD2, ARHGEF38, INTS12, CSMD1, FTO, GSTCD, HYKK, DNAAF4, PSORS1C1, NPNT, ADCY5, ADRB2, ALB, ANXA5, ANXA11, ARVCF, RERE, BTC, CAT, CDH11, COMT,
CRP, MAPK14, CSE1L, ACE, DMWD, DPP6, ELANE, FGL1, GABPA, GC, GLA, GM2A, GP1BB, GRIK4, GSTM1, GSTP1, GSTT1, GTF2I, CFH, NRG1, HIF1A, HLA-B, HSBP1, IFNG, IL1A,
IL1B, IL5, IL10, IL13, IL18, CXCL10, ITGA1, ITGB8, ITPK1, KCNMA1, TNPO1, LPO, MFAP2, MMP12, MYH7, NCF2, NCF4, PCDH9, PCM1, PDE4A, SERPINE2, PIK3CA, PIK3CD, PITPNA, PPARG,
PRKCB, PKN2, PTGS2, RARB, RNPEP, RREB1, CCL2, SFTPB, SGCD, TBX1, TGFB2, THRA, TLR2, TLR4, TOP2B, HIRA, UFD1, WAS, ZKSCAN1, SLMAP, HMGA2, SYN3, ADAM19, CDC123, HERC1,
PKD2L1, MFHAS1, ADIPOQ, CDYL, TBX4, SEC24C, VGLL4, TM9SF4, ATP2C2, CD96, TESK2, CFDP1, RNASEH2A, HSF2BP, FBXL7, ASTN2, USP24, SIRT1, ZFPM2, POFUT1, NNT, CCDC69, PTPN22, RBMS3, HPGDS,
TNRC6A, EML4, HOOK2, DELEC1, PLCE1, RSRC1, HDAC7, BTBD1, RAB4B, SNTG2, GDAP1, FEV, TET2, BNC2, BCAS3, CASZ1, MKS1, RNF220, CCDC91, SLC30A10, FGD6, CCL28, C1GALT1, PDSS2, ADAMTSL3,
ADGRG6, MICAL3, TSHZ3, HHIP, PCDH15, CYBC1, SPAG16, SYNPO2L, DENND2D, STN1, TMEM254, PPP1R2C, CEP70, ADAM33, RSPH6A, TSPAN14, LRMDA, ADGRV1, ARMC2, ZDHHC18, ABLIM2, TOX2, IL33, PLXNA4, WDR20,
KCNG4, CDRT15P1, SGF29, BTBD9, KLHL32, GALNT13, ABTB3, TMEM219, UBR3, SCLT1, NOL4L, ARHGAP42, LYSMD4, SLC35F3, CNTN4, SCFD2, AMZ1, SPPL2C, GLIS3, CYS1, FAM227B, CFAP221, JMJD1C, SYCP2L, ATXN7L1,
ZBTB38, MMS22L, NIFK-AS1, COPD, CRACR2B, HNF1A-AS1, LAMA1, NWD1, C1orf185, TAFA2, OR6F1, BMP8A, EFCAB5, MIR99AHG, LINC01118, CASC15, SUZ12P1, LINC02869, CARINH, PLF, LINC00598, NCF1, PPIEL, AMD1P3, DIRC3,
LINC00886, ZDHHC20P2, MAPT-AS1, WTAPP1, RNF32-DT, CHRM3-AS2, MIA-RAB4B, RAB4B-EGLN2, NNT-AS1, COX10-DT, LINC01807, LINC01876, LINC02863, LINC01937, LINC01997, LINC02625, MIR4527HG

Score below 0.1, mostly text-mined (1098):
PIK3CB, PIK3CG, STAT3, MIR146A, CHI3L1, EDN1, IL1RN, MAPK1, TSLP, SLCO6A1, GSTK1, SERPINA3, CDKN2A, CRK, CSF2, ICAM1, MMP2, AIMP2, GRAP2, AHSA1, RNF19A, POLDIP2, IL22, MYDGF, MIR21,
ACTB, CAMP, CD40, CTNNB1, MSTN, NR3C1, GSTM2, HMGB1, IL4, CXCR2, MAPK3, SLC6A4, SOD1, SOD2, SPP1, VIM, VIP, GDF15, FOXP3, IL27, BCL2, CCR5, IFNA1, IFNA13, IFNB1,
ITGAM, LEP, MAFD2, MT-CO2, SLC26A4, TIMP2, VDR, IL17D, MIR145, MUC5B, MTCO2P12, PARP1, AHR, AQP5, BCHE, CEL, CHIT1, CST3, CTSS, CYP2A6, DEFB4A, EGR1, FGF7, FOXO1, FN1,
GCLC, GLP1R, LTB, SMAD2, SMAD3, MBL2, NOTCH1, PTPA, PTAFR, PTEN, PTX3, CCL5, TLR3, XRCC5, CFLAR, NR1I2, POSTN, PPARGC1A, SLC27A5, PARP9, ADO, DNER, EGLN2, NLRP3, MIR223,
MIR34A, DEFB4B, H3P10, ABCA1, ANPEP, ANXA1, CCND1, BDNF, CASP4, CD14, CD80, ENTPD1, CD68, CHRNA4, CLCA1, CCR6, CSF3, DEFB1, DPP4, EGF, EPAS1, F2R, FGF10, GCG, CXCR3,
GZMB, HP, IL2, IL5RA, ITGB2, JAK3, KDR, LCN2, MCAM, NR3C2, MMP7, MRC1, ABCC1, NPPB, PDCD1, ABCB1, PIGR, PLA2G1B, MOK, PLAAT4, S100A8, S100A9, SAA1, SAA2, CCL11,
CXCL5, CX3CL1, SLC2A1, STAR, STAT6, TAC1, TFAM, YWHAZ, FGF23, MARCO, SQSTM1, SOCS3, CD163, KL, GDF11, NLRP1, MMRN1, RIGI, IL17C, CD274, CD207, ADIPOR1, TLR9, TUG1, IL26,
ROBO3, PINK1, SLC52A2, IL17F, FBXO32, PWAR1, BTBD8, PIM3, SFTPA1, CCR2, SIGLEC14, LINC01672, NAT2, ABCA4, ACTG1, ACTG2, ADAM8, ADM, ADRB1, AGT, AKT1, ALDH2, ALK, APCS, ATF3,
ATF4, SERPING1, CALCA, CASP1, CAV1, CD1C, CD86, CD34, CHRNA1, COL4A3, COX8A, CPOX, CS, VCAN, CTH, CTSG, CYP1B1, CYP2B6, CYP2E1, CYP3A5, DBP, DMD, SARDH, HBEGF, ELK3,
MARK2, EPHB1, F2RL1, FABP5, FGF2, FGFR4, FKBP5, FLNA, MTOR, GALNS, GCLM, GPR15, GSR, GTF2H1, HBE1, HCK, HGF, HLA-A, HOXA@, HOXA1, HOXA3, HOXA4, HOXA5, HOXA6, HOXA7,
HOXA9, HOXA10, HOXA11, HOXA13, HSPD1, TNC, IL11, IL12B, INSRR, IRAK1, IRF3, ITGA5, ITGAL, KNG1, KRAS, LGALS3, SH2D1A, SMAD7, MCL1, MSR1, MT-CO1, MUC2, MYC, MYOG, GNE,
NOS1, OGG1, TNFRSF11B, P2RX7, P2RY2, PRKN, PDE4B, PDE7A, PDGFRB, PGF, PI3, PON1, PPARA, MAPK8, PTH, PTGS1, PTPN1, RELA, RNASE3, RORA, CCL1, CCL13, CCL18, CCL20, CCL22,
SDHB, SFTPC, SLC6A2, SNAI1, SOAT1, SORD, SOX5, SRC, SRF, SYT1, TIMP4, UGCG, BEST1, TRPV1, WNT5A, XRCC1, BECN1, MBTPS1, HDAC3, CH25H, MSC, CD83, COX5A, AIM2, FHL5,
HDAC9, HDAC5, CXCL13, KHDRBS1, CXCR6, SDS, WDHD1, ACKR5, ACOT7, TBC1D9, BRD4, SMUG1, NUP62, BAMBI, PART1, PLA2G2D, SIGLEC9, DCTN4, HSPA14, BPIFA1, SIRT6, S1PR5, WNT4, PACC1, IMPACT,
MEG3, SAGE1, APOM, SEMA6A, CIP2A, IFIH1, CLEC7A, GORASP1, IL25, WNK1, EHMT1, SESN2, TRIM63, GSTO2, SUMF1, ACTBL2, SERPINA13P, FENDRR, MIR106B, MIR125A, MIR126, MIR132, MIR150, MIR155, MIR191,
MIR206, MIR29B1, MIR29B2, POTEKP, POTEM, UCA1, MIR542, MIR570, SFTPA2, ZGLP1, ERICD, A2M, ACHE, ACLY, ACP3, ADA, ADCY2, ADORA2A, ADORA2B, AEBP1, AHCY, AHSG, ALOX15, ALPI, ALPP,
AMFR, ANGPT1, ANGPT2, APEX1, APOA1, APP, AQP4, AREG, RHOA, ARSA, ARSB, STS, ATD, ATP2A2, AZGP1, AZU1, BAX, OPN1SW, BICD1, BID, BMP4, BMP6, BMPR1A, BMPR2, BPI,
BSG, BTF3P11, TSPO, C3AR1, C4A, C4BPB, C5AR1, CA2, SLC25A20, CAD, CALCR, CALR, CBS, CCNE1, CD1A, CD1D, CD5L, CD28, TNFRSF8, TNFSF8, CD33, SCARB1, CD38, CD47, CD63,
CD69, CD74, CD81, CDC6, CDH3, CDK6, CDKN1B, CDKN1C, CDX2, CEACAM5, CHRM2, CHRNA7, CHUK, CIRBP, CKMT1B, TPP1, CCR7, CCR8, LTB4R, CNR2, COL1A1, COL1A2, COL6A1, COL6A2, COL11A1,
KLF6, CP, CREBBP, CRX, CRYGC, CSTA, CSTB, CTSD, CTSE, CTSL, CYP2A7, DAPK1, DBH, DCN, DDX1, DECR1, DEFA1, DHCR24, DIO1, DIO2, DIO3, DNASE1, DUSP6, DVL3, EDNRB,
EIF4EBP1, ELAVL2, EPHB2, EPHX2, EPO, ERCC1, FBL, ESR2, ETS2, MECOM, F10, FBLN1, FCGR1A, FDPS, FES, FGF13, FGFR1, FHL1, FKBP4, FOXC1, FLT1, FOLH1, FOS, FOSB, FPR1,
FPR2, FSHMD1A, GAST, FUT8, GAD1, GALC, GATA4, GDNF, GH1, GHSR, GLB1, GLRX, GOT2, GPER1, GPX1, GPX3, GPX4, GRIK2, CXCL3, GSK3B, GSN, GSS, GYPA, GYPB, GYPE,
GZMA, HAL, HAS2, HCRT, HDLBP, CFHR1, HLA-DRB3, HMGA1, NR4A1, FOXA2, HNRNPD, HSD11B1, HSPA2, HSPB1, HSPB2, HTR2B, HYAL1, IAPP, IDS, IFIT1, IGF1, IGFBP3, IGFBP7, CCN1, IGHE,
IL1RAP, IL2RA, IL6R, IL7, CXCR1, IL9, IL10RA, IL12A, IL13RA1, IL15, IL15RA, IL16, TNFRSF9, IRF7, ISG20, ITGA2B, ITGAV, ITGB3, ITGB5, JAK1, JUN, JUNB, JUND, KCNJ2, KCNK3,
KIT, KLK1, KLKB1, KRT5, KRT7, KRT18, KRT19, KRT34, LAMP1, LBP, LEPR, LGALS9, LIF, LMNB1, LOX, LRP5, LTA, LTC4S, TACSTD2, SMAD6, MAP1B, MAS1, CD46, SMCP, MDK,
MEF2D, MEFV, MAP3K5, MFAP4, MFGE8, MGMT, MGP, MIF, MIP, KMT2A, MME, MMP8, CD200, MSI1, MSX1, MTHFD1, MTRR, MUC4, MUC6, MYCN, MYD88, MYO1D, MYO1E, NELL1, NFATC3,
NFKBIB, NGF, NHS, NOTCH2, NOTCH3, NRAS, NRL, YBX1, NT5E, NTF3, OAT, OMP, P2RX1, P2RX3, P2RX4, P2RX5, P2RY1, FURIN, PAH, PAK2, REG3A, PCBP2, PCNA, PDE4D, PECAM1,
PIM1, PITX3, PLA2G2A, PLAT, PLXNA2, PPIA, PPIC, PRKCD, PRKCZ, MAPK7, MAPK9, MAPK13, PRNP, KLK6, PTCH1, PTGDS, PTPN6, PTPRC, PVT1, RARRES2, REN, RIT1, RNF5, ROBO2, ROM1,
RORC, ROS1, RPGR, RPS3, RRM1, S100A4, S100A5, SATB1, CCL3, CCL24, CXCL11, SDC4, SELL, SELP, SET, SFRP2, SFRP5, SGCA, SGSH, SLC1A5, SLC1A7, SLC2A4, SLC6A8, SLC11A1, SMN1,
SMN2, SMPD1, SMS, SOX9, SP1, SP3, SPAM1, SPARC, SPINT1, ST2, STAT1, STAT5A, STAT5B, SUV39H1, SVIL, TACR2, ADAM17, TAF1, MAP3K7, TAFAZZIN, SERPINA7, TCF4, TRBV20OR9-2, TEAD4, TERT,
TFPI, TGFB3, TGFBR3, THAS, NKX2-1, TM7SF2, CLDN5, TNFRSF1A, TNFRSF1B, TNNI3, TNNT1, TNXB, TP53BP1, TPR, TPT1, NR2C2, TRPC1, TRPC3, TRPC6, TUFM, TULP3, TWIST1, TNFRSF4, TXN, TXNRD1,
UROD, VCP, EZR, VIPR1, VTN, VWF, WNT1, WNT10B, XDH, YY1, ZFP36, ZNF208, PXDN, SLBP, TFEB, NR4A3, FOSL1, MIA, FZD4, PLA2G10, ULK1, LTBP4, RECK, CUL4A, GPR65,
IKBKG, PIR, PLA2G4C, STC2, HSD17B6, AOC3, DDX3Y, ADAM9, RIPK2, TNFRSF10C, IL18R1, CES2, NRP1, ASAP2, ARHGEF7, SPHK1, SGPL1, MBD2, WASF1, HSPB3, BTAF1, GPRC5A, SLC16A4, P2RX6, IL33R,
MTA2, IL32, RPS6KA5, S1PR2, SLIT2, PPIG, CYP7B1, GSTO1, EIF2AK3, AKAP5, CXCL14, AKAP12, CELSR1, IKBKE, SOCS5, HDAC4, KEAP1, MAGI2, MFN2, RBM8A, SRA1, ABCB6, DNM1L, EBI3, WASF2,
DHRS2, EIF1, STAM2, IKZF1, TLR6, KLF2, NOD1, YAP1, MCRS1, MERTK, CAP1, CARM1, FBLN5, CIB2, CHERP, ATG7, LILRB1, FGL2, MRPS30, PAPOLA, PIM2, ABHD2, WDR5, ADAMTS13, NUP42,
PARK7, PDAP1, TUSC2, MLXIP, KLRK1, SIRT2, P2RX2, PHLPP2, MYCBP2, PPRC1, SARM1, CUL9, CYFIP1, TSPYL4, SIRT3, RHOQ, HEY1, FAM215A, PPP1R15A, PLA2G15, IL17RA, SPDEF, TPSG1, SH2B1, INTS1,
CYFIP2, IL37, SIGLEC8, MAT2B, DLL1, KLF15, SETD2, TBK1, MYLIP, RHOD, DUOX2, NOX4, ASAP1, NTM, HEBP1, ASCC1, SAR1B, IRAK4, TLR7, TLR8, ATP6V1D, TRPV2, COMMD10, PRKAG2, GULP1,
DCDC2, ISYNA1, IL23A, GHRL, DUOX1, H2BC12L, TREM2, TREM1, PID1, MOCOS, ATG16L1, SLC52A1, ANO1, ELP3, MTPAP, YY1AP1, HJURP, MAML3, SOX6, KLK15, ZNF692, CPAP, ACSS2, ZC4H2, KLHL7,
AGPAT3, SDHAF3, CAMK1D, PELI1, ARFGEF3, NLN, MAVS, MIB1, CFAP97, PPP4R4, HAMP, ZNF410, CXCL16, SCAF1, IL21, SRR, NOD2, DEPTOR, TRPM8, MMP28, FSD1, PAGR1, ADIPOR2, NLRX1, HAND2-AS1,
MAP3K19, DNAJC5, SPX, SETD7, HCG4B, FBXO38, CCNL2, FSD1L, MAGT1, DOT1L, AFAP1L2, ACCS, IL17RC, PNPT1, WNT3A, BMF, ESAM, RSAD2, YTHDC1, BPIFB1, ORAI3, MUC16, ORMDL3, ARHGAP12, AZIN2,
TXNRD3, UCN3, MIR155HG, SLC22A12, CD200R1, IL31RA, FUNDC1, ROMO1, LAYN, IL23R, DAB2IP, AMOTL1, ADAMTS19, PGAM5, CRYGEP, FOLH1B, ZEB1-AS1, MARCHF8, NT5DC1, IFNL2, IFNL3, IFNL1, H19, STPG4, CELIAC2,
GADL1, CFAP100, SNHG5, SNHG17, PLEKHM3, MIRLET7C, MIR106A, MIR10A, MIR122, MIR134, MIR141, MIR149, MIR15A, MIR15B, MIR181A2, MIR181C, MIR186, MIR190A, MIR192, MIR195, MIR197, MIR20A, MIR203A, MIR210, MIR212,
MIR214, MIR22, MIR29C, MIR34C, LINC01555, MIR133B, MIR338, MIR374A, MIR380, MIR422A, MIR424, MIR146B, MIR495, MIR499A, MIR503, MIR483, MIR455, MIR552, MIR637, POTEF, MIR675, CDKN2B-AS1, MIR942, SOD2-OT1, LINC00861,
MIR1307, MIR664A, MIR2054, PCNA-AS1, LINC00987, MIR3620, SMIM31, LINC01082, KLRC4-KLRK1, P2RX5-TAX1BP3, MIR4709, LINC-ROR, ELFN1-AS1, RORA-AS1, ADAMTS9-AS1, LOC102724334, LOC102724560, HLA-DQB1-AS1, ORI6, DINOL, LINC02605, COPDA1, H3P40

Disease: Chronic Obstructive Airway Disease
UMLS: C0024117
